retinal macular dystrophy
Rattus norvegicus, Rat Genome Database disease ontology annotations

A macular degeneration characterized by non-progression or slow progression and drusen-like deposits in varying degrees.

Identifier: DOID:0070438
Synonyms: MCDR
Parent terms: is a autosomal dominant disease; is a macular degeneration
Child terms with annotated genes: North Carolina macular dystrophy (1); retinal macular dystrophy 4 (1); retinal macular dystrophy 2 (1)
Evidence codes: ISS sequence or structural similarity

Genes annotated directly (1):
- Chst6 (carbohydrate sulfotransferase 6): ISS from MouseDO

Further genes annotated to more specific terms (3):
Prom1, Prdm13, Clec3b
